ERP4
Saccharomyces cerevisiae, YeastEnrichr library PPI Hubs BioGRID 2018

Set type: interaction partners of the named gene

Genes (53):
ERP1 EMP24 NAB2 ERP6 YPC1 YJR015W SPC1 WBP1 YHL042W ORM2 ERP3 VPS73 GAS4 FET3 VMA3 COS8 PMT7 SUR2 CAN1 GAS3 HIP1 NSG1 TPO1 ERV25 MGM1
CSG2 YPL264C ARR3 GPI2 ERP2 SAM3 YHR140W ENA5 CPT1 TPO3 TAT1 SGE1 AGP1 BFR1 TSC13 EMP70 SSH1 SWP1 ERP5 PUF2 VMA16 TNA1 MCH1 BSD2 PHO84
ERG25 YRO2 ERV29
